Organism: Homo sapiens
Source: ChEA3 tissue library, urinary
Content: genes co-expressed with the factor in samples of this tissue

Co-expressed genes (300):
BAZ2B, ARID1B, REL, ZNF439, TET2, ZNF562, ZNF292, MAML3, RP11-124L9.2, HLA-DQA1, KMT2C, NPAP1, RP11-454F8.2, POU5F2, ZNF440, ANKRD50, RP11-393I2.2, RAB11FIP1P1, ZNF493, MCTP2, CHD2, CHD9, CYP19A1, PBX1, ARID2,
RP11-274B21.1, TIGD1, TRIM13, ZKSCAN1, MBD5, SPG11, USF3, SIDT1, NAIP, NFAT5, KMT2E, ZNF528, RP11-332O19.2, SPDYE10, SPDYE16, RC3H1, GSTO2, TMC7, SYNRG, AAK1, FSIP2, SMG1, MRTFB, LPP, RP11-124L9.1,
ZNF846, RP11-507K12.1, SDR42E1, FNTA, ASH1L, TNRC6B, PSMD10P1, RP11-848G14.5, BRD10, UBN2, RP11-22B10.3, ZNF160, BPTF, TRIM38, ELK4, RP11-123C21.2, RABGAP1L, SLX4IP, OMG, ZNF708, MINDY2, RP11-420A21.1, VPS13B, GCSAML, ADGB,
CYP3A5, ZNF814, AGO4, DDX18P5, ZNF141, INO80D, SPIN2A, RP1-37M3.8, ABRA, INTS6, SLC68A2P, IKZF2, MAK, INTU, RPL18P10, FOXP1, LCOR, ZNF91, SPATA31G1, DDX3P1, NF1, ZNF836, ZNF280D, MAST4, RUFY2,
BRWD1P3, NDUFS5P1, RP11-188C12.2, USP31, BMP2KL, RP11-354B3.1, SCAF11, MLANA, ZNF552, DGKH, KARS1P1, ZNF561, ZNF264, TMEM154, ZNF333, ZFP14, POC1B, CMYA5, ZNF586, KRABD5, PEAK1, CCSER1, ZNF321P, RP11-1023L17.1, KYNU,
EFCAB5, FRK, DDHD1, NPIPB4, ZNF808, AC009060.1, POLR2J2, CENPUP2, ZNF626, ZNF652, MAPK10, B4GALNT2, ANKMY1, RLIMP1, HSD17B2, CRIPTOP5, CDIN1, ST3GAL5, PRDM2, INSYN2A, BBIP1, BLTP1, BTBD16, ZNF320, LRRTM2,
TRERF1, BRAF, SOS1, ATAD2B, LONP2, TBCK, RP5-1049G16.4, LRRN3, KANSL1, ARHGAP32, ABCA9, CBLB, ERVW-1, USP34, CLEC2D, TBX3, ZNF611, GS1-165B14.2, ZNF426, BNIP3P25, RP11-162G10.1, SZT2, KIAA0825, NKTR, AHR,
CFLAR, KATNBL1, RP11-829H16.5, EFHC1, RP11-32A1.2, SLC24A1, LNPEP, DAAM1, PCDHGA8, NOPCHAP1, GSDMB, SERINC5, CTC-479C5.12, DLEU1, TULP4, ZFC3H1, UBAP1L, RPS12P26, EPC1, ZNF37A, TTLL3, ZNF429, ACP6, ADAM32, ZNF83,
ALPK1, AVL9, HOOK3, ATF7IP, SPDYE8, TRIM4, ETV6, FRYL, ZNF75BP, VPS13D, XAF1, AC010240.2, PPIAP10, AP000769.1, RP11-99A14.1, APOL4, ACOXL, HNRNPRP1, ZNF506, SORL1, BNIP3P42, FRY, PFN1P2, PPP1R11P2, RP11-255H23.2,
RP11-453N18.1, SLITRK6, RP1-95L4.2, RP11-793H13.12, PGAP1, ZNF571, USP15, NAALADL2, AHI1, ZNF43, CTD-2062A1.2, FAM228B, ARL4AP1, ZNF559, RP11-330L19.2, ZNF587B, IKZF3, LHFPL5, BCAS3, COX5BP3, NIPAL2, SLC14A1, DIP2C-AS1, UGT1A13P, AC013410.1,
STK32A, ZNF558, MR1, CTD-2554C21.2, SYTL2, ATP9B, AC003989.4, GAREM1, MARK3P1, ZNF66, ZNF430, AC002366.3, MAP3K5, GAPDHP42, ZNF662, RP11-484L7.2, MLH3, KRTAP5-7, ZNF630, ZNF37BP, CTB-152G17.5, TMPRSS4, CAMK1D, STON2, HECTD2,
RPL32P3, PCF11, SLC25A39P1, RSF1, RP1-315G1.1, ZNF33A, TOGARAM1, SCYL3, ABCA6, GDAP2, ZNF266, CACNA1D, NXNL2, CYB5R2, ARAP2, ODF2L, RP11-325L12.5, AC007000.10, ACTR3C, KIAA1328, AP004289.2, TCP11L2, ADNP, RPL9P30, RP11-629O1.3

Transcription factor: TSHZ2 (teashirt zinc finger homeobox 2)
